# GO0031966 mitochondrial membrane

Organism: Mus musculus
Source: miEAA, miRWalk GO mature

microRNAs (31):
- mmu-miR-541-5p
- mmu-miR-133a-3p
- mmu-miR-34b-5p
- mmu-miR-449a-5p
- mmu-miR-27a-3p
- mmu-miR-340-5p
- mmu-miR-124-3p
- mmu-miR-29b-3p
- mmu-miR-503-5p
- mmu-miR-324-3p
- mmu-miR-122-5p
- mmu-miR-15a-5p
- mmu-miR-26a-5p
- mmu-miR-7b-5p
- mmu-miR-210-3p
- mmu-miR-34c-5p
- mmu-miR-466h-5p
- mmu-miR-1a-3p
- mmu-miR-221-3p
- mmu-miR-181a-5p
- mmu-miR-24-3p
- mmu-miR-34a-5p
- mmu-miR-497a-5p
- mmu-miR-181a-1-3p
- mmu-miR-30e-5p
- mmu-miR-16-5p
- mmu-miR-17-5p
- mmu-miR-125b-5p
- mmu-miR-9-5p
- mmu-miR-425-5p
- mmu-miR-195a-5p
